Set: CACNA1C-IT2
Species: Homo sapiens
Database: Enrichr library lncHUB lncRNA Co-Expression
Set type: genes whose expression correlates most with the named gene across public RNA-seq samples
Resource: https://amp.pharm.mssm.edu/lnchub/

Genes (100):
- CHRM2 (cholinergic receptor muscarinic 2)
- PKIG (cAMP-dependent protein kinase inhibitor gamma)
- PCSK7 (proprotein convertase subtilisin/kexin type 7)
- TMEM240 (transmembrane protein 240)
- PSD (pleckstrin and Sec7 domain containing)
- C8orf88 (chromosome 8 open reading frame 88)
- LMOD1 (leiomodin 1)
- TCEAL3 (transcription elongation factor A like 3)
- ZNF25 (zinc finger protein 25)
- MRGPRF (MAS related GPR family member F)
- KCNH2 (potassium voltage-gated channel subfamily H member 2)
- KANK2 (KN motif and ankyrin repeat domains 2)
- CACNA1C (calcium voltage-gated channel subunit alpha1 C)
- TGFB1I1 (transforming growth factor beta 1 induced transcript 1)
- CSRP1 (cysteine and glycine rich protein 1)
- MSRB3 (methionine sulfoxide reductase B3)
- ACTA2 (actin alpha 2, smooth muscle)
- PPP1R12C (protein phosphatase 1 regulatory subunit 12C)
- MYLK (myosin light chain kinase)
- TSPAN2 (tetraspanin 2)
- SOBP (sine oculis binding protein homolog)
- TPM2 (tropomyosin 2)
- LYSMD4 (LysM domain containing 4)
- NAP1L5 (nucleosome assembly protein 1 like 5)
- SHISAL1 (shisa like 1)
- SMIM10 (small integral membrane protein 10)
- REEP2 (receptor accessory protein 2)
- TCEAL7 (transcription elongation factor A like 7)
- TMEM35A (transmembrane protein 35A)
- FBXL22 (F-box and leucine rich repeat protein 22)
- FILIP1 (filamin A interacting protein 1)
- ILK (integrin linked kinase)
- ACTG2 (actin gamma 2, smooth muscle)
- JAM3 (junctional adhesion molecule 3)
- TCEAL6 (transcription elongation factor A like 6)
- SYNM (synemin)
- GNAZ (G protein subunit alpha z)
- RUSC2 (RUN and SH3 domain containing 2)
- SELENOM (selenoprotein M)
- POPDC2 (popeye domain cAMP effector 2)
- RAB9B (RAB9B, member RAS oncogene family)
- C11orf96 (chromosome 11 open reading frame 96)
- NEXN (nexilin F-actin binding protein)
- CNN1 (calponin 1)
- LIMS2 (LIM zinc finger domain containing 2)
- KCNMA1 (potassium calcium-activated channel subfamily M alpha 1)
- SPOP (speckle type BTB/POZ protein)
- SLC45A1 (solute carrier family 45 member 1)
- HSPB6 (heat shock protein family B (small) member 6)
- SYNPO2 (synaptopodin 2)
- CFL2 (cofilin 2)
- INPP5A (inositol polyphosphate-5-phosphatase A)
- PPP1R14A (protein phosphatase 1 regulatory inhibitor subunit 14A)
- NCS1 (neuronal calcium sensor 1)
- ATL1 (atlastin GTPase 1)
- PPP1R12B (protein phosphatase 1 regulatory subunit 12B)
- BAG2 (BAG cochaperone 2)
- PDLIM3 (PDZ and LIM domain 3)
- DNAJB5 (DnaJ heat shock protein family (Hsp40) member B5)
- PDLIM7 (PDZ and LIM domain 7)
- GP1BB (glycoprotein Ib platelet subunit beta)
- SPEG (striated muscle enriched protein kinase)
- TAGLN (transgelin)
- PLN (phospholamban)
- RBFOX3 (RNA binding fox-1 homolog 3)
- PRICKLE2 (prickle planar cell polarity protein 2)
- FERMT2 (FERM domain containing kindlin 2)
- NEGR1 (neuronal growth regulator 1)
- TCEAL2 (transcription elongation factor A like 2)
- SMTN (smoothelin)
- KCNMB1 (potassium calcium-activated channel subfamily M regulatory beta subunit 1)
- TPM1 (tropomyosin 1)
- NDE1 (nudE neurodevelopment protein 1)
- ASB2 (ankyrin repeat and SOCS box containing 2)
- JPH2 (junctophilin 2)
- MYOCD (myocardin)
- LSM11 (LSM11, U7 small nuclear RNA associated)
- MYH11 (myosin heavy chain 11)
- DES (desmin)
- RASL12 (RAS like family 12)
- PGM5 (phosphoglucomutase 5)
- CACNB2 (calcium voltage-gated channel auxiliary subunit beta 2)
- FLNA (filamin A)
- NECAB1 (N-terminal EF-hand calcium binding protein 1)
- ITGB1BP2 (integrin subunit beta 1 binding protein 2)
- NXPH3 (neurexophilin 3)
- DMPK (DM1 protein kinase)
- TIPE3 (TNF alpha induced protein 8 like 3)
- TRPC1 (transient receptor potential cation channel subfamily C member 1)
- IRAG1 (inositol 1,4,5-triphosphate receptor associated 1)
- PIP5K1C (phosphatidylinositol-4-phosphate 5-kinase type 1 gamma)
- SLMAP (sarcolemma associated protein)
- SLC8A1 (solute carrier family 8 member A1)
- MAP6 (microtubule associated protein 6)
- REEP1 (receptor accessory protein 1)
- CALD1 (caldesmon 1)
- GPRASP1 (G protein-coupled receptor associated sorting protein 1)
- MYL9 (myosin light chain 9)
- DACT3 (dishevelled binding antagonist of beta catenin 3)
- RAB23 (RAB23, member RAS oncogene family)
